# choline O-acetyltransferase activity

Organism: Macaca mulatta
Source: Gene Ontology annotations
Aspect: molecular function
Evidence codes: IBA biological aspect of ancestor; IEA electronic annotation

Catalysis of the reaction: acetyl-CoA + choline = acetylcholine + CoA.

Genes annotated directly (1):
- CHAT (choline O-acetyltransferase): enables, IBA; IEA

Identifier: GO:0004102
Parent terms: is a O-acetyltransferase activity
